# positive regulation of anaphase-promoting complex-dependent catabolic process

Organism: Saccharomyces cerevisiae S288C
Source: Gene Ontology annotations
Aspect: biological process
Evidence codes: IBA biological aspect of ancestor; IGI genetic interaction; IMP mutant phenotype

Any process that activates or increases the frequency, rate or extent of anaphase-promoting complex-dependent catabolic process.

Genes annotated directly (3):
- AMA1 (Ama1p): involved in, IMP (part of meiotic cell cycle) PMID:11114178; IBA
- CDC20 (ubiquitin-protein transferase activating protein CDC20): involved in, IGI with CDC23 (has input PDS1) PMID:9334304; IMP (has input PDS1) PMID:9334304; IBA
- CDH1 (Cdh1p): involved in, IGI with CDC23 (has input ASE1) PMID:9334304; IGI with CDC23 (has input CLB2) PMID:9334304; IMP (has input ASE1) PMID:9334304; IMP (has input CLB2) PMID:9334304; 1 more

Identifier: GO:1905786
Parent terms: is a positive regulation of proteasomal ubiquitin-dependent protein catabolic process; is a regulation of anaphase-promoting complex-dependent catabolic process
Regulates: positively regulates anaphase-promoting complex-dependent catabolic process
